# glutamate-gated receptor activity

Organism: Bos taurus
Source: Gene Ontology annotations
Aspect: molecular function
Evidence codes: IEA electronic annotation

Catalysis of the transmembrane transfer of an ion by a channel that opens when glutamate has been bound by the channel complex or one of its constituent parts.

Genes annotated directly (4):
- GRIA3 (glutamate ionotropic receptor AMPA type subunit 3): enables, IEA
- GRIK3 (glutamate ionotropic receptor kainate type subunit 3): enables, IEA
- GRIK5 (glutamate ionotropic receptor kainate type subunit 5): contributes to, IEA
- GRIN2D (glutamate ionotropic receptor NMDA type subunit 2D): enables, IEA

Further genes annotated to more specific terms (11):
- GRIN2C (glutamate ionotropic receptor NMDA type subunit 2C)
- GRIA1 (glutamate ionotropic receptor AMPA type subunit 1)
- GRIK4 (glutamate ionotropic receptor kainate type subunit 4)
- GRIN2B (glutamate ionotropic receptor NMDA type subunit 2B)
- GRIA4 (glutamate ionotropic receptor AMPA type subunit 4)
- GRIN2A (glutamate ionotropic receptor NMDA type subunit 2A)
- GRIA2 (glutamate ionotropic receptor AMPA type subunit 2)
- GRIN1 (glutamate ionotropic receptor NMDA type subunit 1)
- GRID2 (glutamate ionotropic receptor delta type subunit 2)
- GRIN3B (glutamate ionotropic receptor NMDA type subunit 3B)
- GRIN3A (glutamate ionotropic receptor NMDA type subunit 3A)

Identifier: GO:0004970
Synonyms: ionotropic glutamate receptor activity
Parent terms: is a dicarboxylic acid transmembrane transporter activity; is a glutamate receptor activity; is a amino acid transmembrane transporter activity; is a transmitter-gated monoatomic ion channel activity
Child terms with annotated genes: AMPA glutamate receptor activity (5); NMDA glutamate receptor activity (7); kainate selective glutamate receptor activity (3); glutamate-gated calcium ion channel activity (5)
